GO term: supercoiled DNA binding
Species: Macaca mulatta
Database: Gene Ontology annotations
Description: Binding to supercoiled DNA. For example, during replication and transcription, template DNA is negatively supercoiled in the receding downstream DNA and positively supercoiled in the approaching downstream DNA.
Identifier: GO:0097100
Parent terms: is a double-stranded DNA binding
Aspect: molecular function
Evidence codes: IEA electronic annotation; ISS sequence or structural similarity

Genes annotated directly (4):
- HMGB1 (high mobility group box 1): enables, ISS
- HMGB2 (high mobility group box 2): enables, ISS
- RPS3 (ribosomal protein S3): enables, IEA
- TOP1 (DNA topoisomerase I): enables, IEA
